GO term: morphogenesis of embryonic epithelium
Species: Gallus gallus
Database: Gene Ontology annotations
Description: The process in which the anatomical structures of embryonic epithelia are generated and organized.
Identifier: GO:0016331
Parent terms: is a morphogenesis of an epithelium; is a embryonic morphogenesis
Child terms with annotated genes: embryonic epithelial tube formation (29); neural fold formation (2); optic cup morphogenesis involved in camera-type eye development (3); establishment or maintenance of polarity of embryonic epithelium (1)
Aspect: biological process
Evidence codes: IBA biological aspect of ancestor; IEA electronic annotation

Genes annotated directly (2):
- KDF1 (keratinocyte differentiation factor 1): involved in, IEA
- TBX18 (T-box transcription factor 18): involved in, IBA

Further genes annotated to more specific terms (32):
PLXNB2, NOG, GATA3, PHACTR4, CDH2, VASP, GRHL3, OSR1, MPP5, PRICKLE1, DEAF1, GREM1, MTHFD1L, LRP2, KDM2B, LOC107049953, CDH7, TRAF6, BMP5, SCRIB, TGFB2, RALA, SHH, IRX1, SOX11,
A0A8V0XTP1, A0A8V1A7R6, BMP7, GDNF, MTHFD1, IRX2, PTCH1
